Organism: Homo sapiens
Source: Harmonizome dataset HPO Gene-Disease Associations
Set type: phenotype
Association: gene-phenotype associations by mapping disease genes to disease phenotypes
Measurement: association by data aggregation

Genes (23):
FLNA, SGCB, C19orf12, MYH7, BIN1, LMNA, TRPV4, TRPS1, PAX3, VCP, CUL7, KCNJ2, ATP6V0A2, TNPO3, DES, PAX1, BICD2, PTPN11, SGCD, FHL1, CAPN3, TPM2, EYA1

Gene set: scapular winging
Abnormal protrusion of the scapula away from the surface of the back. (Human Phenotype Ontology, HP_0003691)
Link: http://compbio.charite.de/hpoweb/showterm?id=HP:0003691
